Organism: Homo sapiens
Source: ChEA3 tissue library, other lower GI
Content: genes co-expressed with the factor in samples of this tissue

Co-expressed genes (300):
ZNF493 ZNF675 ZNF808 STK31 ZNF141 NAPG FAM47E INO80D NPAP1 ATOSA EFCAB13 RNF180 NSD3 ATXN3 BCLAF3 HYCC2 TM4SF18 SCAF11 ZNF441 ANGEL2 PFN1P2 MDM4 DENND6A KANSL1L MTAP
ZNF468 TEX9 E2F5 ZNF28 TMF1 CEP44 HERC4 HTRA4 ZNF595 ALG10B UBN2 TMEM260 ZNF782 ZNF736 CBR4 RP11-313J2.1 ZNF140 ODF2L PEX1 ZNF721 PUS7L GGNBP1 ZNF470 N4BP2L2 ZBTB10
ZNF37BP RORA CCNT2 ZNF525 ZNF841 RBM12B RAB21 ZNF780A ZNF33A ZNF564 DNAJB14 ZNF780B ATP5F1AP10 DYNAP RUFY3 HOOK3 TEX35 AMD1 DPY19L1P1 PGGT1B USP47 DNTTIP2 TYW5 TPH2 ZNF136
RBBP8 MFAP3L NPIPB9 WDR89 TPTE2P2 ZNF702P CTDSPL2 ZNF816 PLEKHA1 BAZ1A RESF1 KCNV1 KATNBL1 WRN ZNF852 MYO5C ZNF75D ZFYVE16 ASB4 ZNF529 RP11-9J18.1 ZNF845 SLC33A1 ZNF605 PDE6C
ZNF37A KLF8 RUFY2 RP11-437B10.1 UTS2B ZNF100 RP11-255H23.2 ZNF799 XX-CR54.1 RP11-484L7.1 ZNF107 B4GALNT2 ROCK1 SMG1P2 IGFL4 ZNF680 ZNF350 ZNF519 AC000367.1 PAWR ANKRD20A19P CAPS2 GTPBP10 ZNF254 RP11-1023L17.1
ZNF480 ZNF33B CHMP1B2P ZNF615 DELEC1 CCT6A3P ZNF43 FGD4 ZNF333 STRBP FAM185BP TRIM33 ZNF621 KRABD5 ANKEF1 ZNF549 NVL ZNF708 SCART1 TPRXL CLHC1 ARIH1 SAMD3 RP1-224A6.8 KCNG3
ARAP2 LECT2 TAS2R20 ZPBP2 RP11-64D22.1 BICD1 CTD-2245F17.3 USP45 LINS1 RP11-153M7.3 ZNF471 ZNF280D ZNF197 RNF152 ZNF429 AKR1B15 AEBP2 KRR1P1 KATNAL2 NKTR WHAMMP3 THUMPD3 KTN1 UBE2W VNN3P
MAP3K1 MAP4K3 GCSAML ADCY10P1 PIK3C3 CREB1 TRNT1 ZNF559-ZNF177 TLCD4-RWDD3 TLR3 RP11-453N18.1 ZNF737 GPR137C ATAD2B ORC2 ZNF292 AACSP1 ANKRD6 MCM9 AKAP19 RBM41 SNX16 RP11-474D14.2 ZDHHC21 TAOK1
ZNF812P RASGRP1 EVI5 CH17-64J14.4 CEP43 EIF4E HERC2P9 RP11-271K11.5 CFAP44 MRPL42 CHORDC1 SPATA31G1 NDUFAF6 RGPD6 KMT5B CEPT1 MORC3 AC026348.1 DYNC2LI1 CFLAR ZNF235 ZBTB37 SFT2D2 SERINC5 RRN3P1
PGBD2 ZNF823 MTERF1 ALG13 TMOD3 PLGLB1 ATL3 GRIP1 RICTOR CDH12P2 ZNF626 CLK4 BRWD1 RP5-1021I20.4 S100PBP MRE11 ZNF486 RASA2 OMA1 ZNF397 ZNF85 FBXO22 ZNF443 CCSAP SNX18P3
ZNF431 KLHL28 CTD-2311M21.2 SMC6 ATR CCDC125 LDHAL6CP APPBP2 FNBP1L CARF ZDHHC13 SLC35A3 PHC3 EFHC1 SLFN12L PTPN4 SPPL2A HNRNPU ZKSCAN1 SYNJ2BP ZNF559 ZNF790 CDC42SE2 MMAA RP3-382I10.7
SLC30A4 CFAP69 TRAPPC3L OTUD6B PPM1B RP11-274B21.1 REPS2 RP11-749H20.3 TESPA1 TMC2 ZNF137P AC007000.10 METTL15 RMDN2 ZMYM6 SPATA6L RNF217 LHFPL5 CTD-2331H12.8 CCDC66 SREK1 AC024560.3 XRCC2 MTMR7 ATXN7

Transcription factor: ZNF44 (zinc finger protein 44)
